# HP_DELAYED_ABILITY_TO_SIT

Organism: Homo sapiens
Source: MSigDB 2026.2.Hs, Human Phenotype Ontology

Delayed ability to sit. A failure to achieve the ability to sit at an appropriate developmental stage. Most children sit with support at 6 months of age and sit steadily without support at 9 months of age. [PMID:23321410, PMID:27354457]

Members (110):
- EIF3F (eukaryotic translation initiation factor 3 subunit F)
- TRIM8 (tripartite motif containing 8)
- SLC25A42 (solute carrier family 25 member 42)
- ROBO3 (roundabout guidance receptor 3)
- FTH1 (ferritin heavy chain 1)
- SLC18A2 (solute carrier family 18 member A2)
- MACF1 (microtubule actin crosslinking factor 1)
- FOXG1 (forkhead box G1)
- JPH1 (junctophilin 1)
- CHRNB1 (cholinergic receptor nicotinic beta 1 subunit)
- NARS1 (asparaginyl-tRNA synthetase 1)
- LARGE1 (LARGE xylosyl- and glucuronyltransferase 1)
- EXTL3 (exostosin like glycosyltransferase 3)
- POLR3K (RNA polymerase III subunit K)
- PCYT2 (phosphate cytidylyltransferase 2, ethanolamine)
- MDGA2 (MAM domain containing glycosylphosphatidylinositol anchor 2)
- MEF2C (myocyte enhancer factor 2C)
- OTUD7A (OTU deubiquitinase 7A)
- DPYSL5 (dihydropyrimidinase like 5)
- DCPS (decapping enzyme, scavenger)
- COX18 (cytochrome c oxidase assembly factor COX18)
- RNU5B-1 (RNA, U5B small nuclear 1)
- ARID2 (AT-rich interaction domain 2)
- KDM2B (lysine demethylase 2B)
- GRIK2 (glutamate ionotropic receptor kainate type subunit 2)
- VPS51 (VPS51 subunit of GARP complex)
- PLP1 (proteolipid protein 1)
- CUL3 (cullin 3)
- SLC9A7 (solute carrier family 9 member A7)
- ACTA1 (actin alpha 1, skeletal muscle)
- CTBP1 (C-terminal binding protein 1)
- SON (SON DNA and RNA binding protein)
- OPHN1 (oligophrenin 1)
- CLDN11 (claudin 11)
- MED16 (mediator complex subunit 16)
- NEXMIF (neurite extension and migration factor)
- GNAI1 (G protein subunit alpha i1)
- GRIN2B (glutamate ionotropic receptor NMDA type subunit 2B)
- TUBB3 (tubulin beta 3 class III)
- ADGRL1 (adhesion G protein-coupled receptor L1)
- WDR83OS (WD repeat domain 83 opposite strand)
- H3-3A (H3.3 histone A)
- GET4 (guided entry of tail-anchored proteins factor 4)
- ITPR1 (inositol 1,4,5-trisphosphate receptor type 1)
- NGLY1 (N-glycanase 1)
- GAA (alpha glucosidase)
- CASK (calcium/calmodulin dependent serine protein kinase)
- SLC39A8 (solute carrier family 39 member 8)
- RFC4 (replication factor C subunit 4)
- CDK13 (cyclin dependent kinase 13)
- AP3B2 (adaptor related protein complex 3 subunit beta 2)
- NEUROD2 (neuronal differentiation 2)
- POLR2A (RNA polymerase II subunit A)
- VPS35L (VPS35 endosomal protein sorting factor like)
- ALMS1 (ALMS1 centrosome and basal body associated protein)
- ADCY5 (adenylate cyclase 5)
- HK1 (hexokinase 1)
- CELF2 (CUGBP Elav-like family member 2)
- SIK3 (SIK family kinase 3)
- ESAM (endothelial cell adhesion molecule)
- VAMP1 (vesicle associated membrane protein 1)
- DOT1L (DOT1 like histone lysine methyltransferase)
- TAF4 (TATA-box binding protein associated factor 4)
- ELFN1 (extracellular leucine rich repeat and fibronectin type III domain containing 1)
- LRRC7 (leucine rich repeat containing 7)
- MKS1 (MKS transition zone complex subunit 1)
- WDR26 (WD repeat domain 26)
- MDH2 (malate dehydrogenase 2)
- MECP2 (methyl-CpG binding protein 2)
- TTC5 (tetratricopeptide repeat domain 5)
- PPP2R5C (protein phosphatase 2 regulatory subunit B'gamma)
- DAG1 (dystroglycan 1)
- INPP5E (inositol polyphosphate-5-phosphatase E)
- OPA1 (OPA1 mitochondrial dynamin like GTPase)
- UGDH (UDP-glucose 6-dehydrogenase)
- GRIN1 (glutamate ionotropic receptor NMDA type subunit 1)
- ZNF142 (zinc finger protein 142)
- MAU2 (MAU2 sister chromatid cohesion factor)
- TRIO (trio Rho guanine nucleotide exchange factor)
- LGI1 (leucine rich glioma inactivated 1)
- DNM1L (dynamin 1L)
- IFT140 (intraflagellar transport 140)
- SGSM3 (small G protein signaling modulator 3)
- HIVEP2 (HIVEP zinc finger 2)
- RBL2 (RB transcriptional corepressor like 2)
- GTPBP2 (GTP binding protein 2)
- SDHB (succinate dehydrogenase complex iron sulfur subunit B)
- MBD5 (methyl-CpG binding domain protein 5)
- RNU2-2 (RNA, U2 small nuclear 2)
- AHDC1 (AT-hook DNA binding motif containing 1)
- RAB3GAP2 (RAB3 GTPase activating non-catalytic protein subunit 2)
- COL3A1 (collagen type III alpha 1 chain)
- BORCS8 (BLOC-1 related complex subunit 8)
- PGAP1 (post-GPI attachment to proteins inositol deacylase 1)
- PAFAH1B1 (platelet activating factor acetylhydrolase 1b regulatory subunit 1)
- TAF8 (TATA-box binding protein associated factor 8)
- WASF1 (WASP family member 1)
- SLC2A1 (solute carrier family 2 member 1)
- SNX14 (sorting nexin 14)
- VRK1 (VRK serine/threonine kinase 1)
- FEM1B (fem-1 homolog B)
- PPFIA3 (PPFI scaffold protein A3)
- PDHA1 (pyruvate dehydrogenase E1 subunit alpha 1)
- KAT6A (lysine acetyltransferase 6A)
- CTNNB1 (catenin beta 1)
- SATB1 (SATB homeobox 1)
- GALNT2 (polypeptide N-acetylgalactosaminyltransferase 2)
- ASPNAT (aspartate N-acetyltransferase)
- CHRND (cholinergic receptor nicotinic delta subunit)
- YWHAZ (tyrosine 3-monooxygenase/tryptophan 5-monooxygenase activation protein zeta)

Exact source: HP:0025336
